Organism: Homo sapiens
Source: CellMarker 2.0
Tissue: Spleen
Condition: Colorectal Cancer

Marker genes (1):
- CD4 (CD4 molecule): experiment (PMID 31610266)

Cell type: CD4+ T cell, Spleen, Colorectal Cancer
Cell Ontology: CL:0000624
Papers: Single-cell transcriptome analysis reveals tumor immune microenvironment heterogenicity and granulocytes enrichment in colorectal cancer liver metastases. Cancer letters 2019 (PMID 31610266)
